Gene list: Human rhinovirus A64 1B
Species: Homo sapiens
Database: Enrichr library Virus-Host PPI P-HIPSTer 2020
Set type: human proteins that interact, or are predicted to interact, with a virus or viral protein
Resource: http://phipster.org/

Genes (27):
- CSMD3 (CUB and Sushi multiple domains 3)
- FN1 (fibronectin 1)
- STAT1 (signal transducer and activator of transcription 1)
- BRCA1 (BRCA1 DNA repair associated)
- NPM1 (nucleophosmin 1)
- CD55 (CD55 molecule (Cromer blood group))
- YWHAE (tyrosine 3-monooxygenase/tryptophan 5-monooxygenase activation protein epsilon)
- GSK3B (glycogen synthase kinase 3 beta)
- ICAM1 (intercellular adhesion molecule 1)
- VCAM1 (vascular cell adhesion molecule 1)
- YWHAG (tyrosine 3-monooxygenase/tryptophan 5-monooxygenase activation protein gamma)
- BAG3 (BAG cochaperone 3)
- TRIB3 (tribbles pseudokinase 3)
- CSNK2A1 (casein kinase 2 alpha 1)
- YWHAB (tyrosine 3-monooxygenase/tryptophan 5-monooxygenase activation protein beta)
- GRB2 (growth factor receptor bound protein 2)
- ITGA4 (integrin subunit alpha 4)
- CD46 (CD46 molecule)
- SRC (SRC proto-oncogene, non-receptor tyrosine kinase)
- ELAVL1 (ELAV like RNA binding protein 1)
- YWHAZ (tyrosine 3-monooxygenase/tryptophan 5-monooxygenase activation protein zeta)
- YWHAQ (tyrosine 3-monooxygenase/tryptophan 5-monooxygenase activation protein theta)
- YWHAH (tyrosine 3-monooxygenase/tryptophan 5-monooxygenase activation protein eta)
- SELP (selectin P)
- SFN (stratifin)
- SVEP1 (sushi, von Willebrand factor type A, EGF and pentraxin domain containing 1)
- APP (amyloid beta precursor protein)
